Organism: Mus musculus
Source: miEAA, GO Annotations indirect mature

microRNAs (1):
- mmu-miR-362-5p

microRNA set: negative regulation of actin filament binding (GO:1904530)
